Organism: Homo sapiens
Source: Enrichr library Virus-Host PPI P-HIPSTer 2020
Set type: human proteins that interact, or are predicted to interact, with a virus or viral protein
Resource: http://phipster.org/

Genes (16):
- HSPA4 (heat shock protein family A (Hsp70) member 4)
- EZR (ezrin)
- FN1 (fibronectin 1)
- VCAM1 (vascular cell adhesion molecule 1)
- SRC (SRC proto-oncogene, non-receptor tyrosine kinase)
- GRB2 (growth factor receptor bound protein 2)
- BAG3 (BAG cochaperone 3)
- ARHGEF4 (Rho guanine nucleotide exchange factor 4)
- TICAM1 (TIR domain containing adaptor molecule 1)
- ELAVL1 (ELAV like RNA binding protein 1)
- EP300 (EP300 lysine acetyltransferase)
- MAVS (mitochondrial antiviral signaling protein)
- B2M (beta-2-microglobulin)
- MSN (moesin)
- STAT1 (signal transducer and activator of transcription 1)
- STAT3 (signal transducer and activator of transcription 3)

Set: Hepacivirus C NS2 protein
